Cancer of larynx, pharynx, nasal cavities
Homo sapiens, Enrichr library PheWeb 2019

Set type: genes mapped to variants associated with a trait
Resource: http://pheweb.sph.umich.edu/

Genes (27):
CC2D2B, STMP1, RPL34, POLA1, HS6ST3, YWHAQ, CXCR5, NCAM2, GSE1, ADPGK, TMEM182, RP11-248J23.7, VSTM2B, ST3GAL1, CNTN5, PDE5A, TYW2, PCYT1B, SSX7, DPP6, MECOM, ENTPD1, PUM1, DSG1, CSGALNACT1,
KIF6, SLC13A4
